Set: Dysplastic Corpus Callosum
Species: Homo sapiens
Database: Enrichr library GeDiPNet 2023
Set type: genes associated with a disease
Resource: http://gedipnet.bicnirrh.res.in/

Genes (14):
NONO TUBA8 GPSM2 SON EED NT5C2 DCHS1 MTOR DYNC1H1 TBCK EARS2 FAT4 SIN3A MCOLN1
